Curated Gene Ontology annotations of one organism
Evidence codes: IEP expression pattern; IPI physical interaction; ISS sequence or structural similarity

regulatory region RNA binding (molecular function, GO:0001069)
- tat (Protein Tat): enables, IPI with RNAcentral:URS000071DF2D_576904 PMID:10206951

clathrin-dependent endocytosis of virus by host cell (biological process, GO:0075512)
- env (Envelope glycoprotein gp160): involved in, ISS

fusion of virus membrane with host plasma membrane (biological process, GO:0019064)
- env: involved in, ISS

viral gene expression (biological process, GO:0019080)
- tat: involved in, IEP PMID:10206951

viral protein processing (biological process, GO:0019082)
- env: involved in, ISS

virion attachment to host cell (biological process, GO:0019062)
- env: involved in, ISS

host cell plasma membrane (cellular component, GO:0020002)
- gag (Gag polyprotein): located in, ISS
- env: located in, ISS

virion membrane (cellular component, GO:0055036)
- gag: located in, ISS

Organism: Human immunodeficiency virus type 1 (MAL ISOLATE)
